Organism: Homo sapiens
Source: Enrichr library Rare Diseases AutoRIF ARCHS4 Predictions
Set type: genes associated with a disease
Resource: https://amp.pharm.mssm.edu/geneshot/

Genes (200):
ABL1, ACADVL, ACAP3, ACO2, ACTN4, ADD1, AGPAT3, AKT1, AKT1S1, ALDH4A1, ANAPC2, ANKRD52, ANO6, AP3D1, APP, ARFGAP1, ARHGAP35, ARHGEF10L, ARHGEF11, ARHGEF17, ATG9A, ATN1, ATP2A2, ATRN, ATXN7L3,
BAG6, BCAR1, BCL2L2, BLTP2, BOK, BTBD2, C1R, CAMTA2, CAPNS1, CARM1, CD151, CD81, CDC42BPB, CDC42EP1, CENPB, CEP170B, CERS2, CHMP4B, CHPF, CHPF2, CIC, CLIP2, CLPTM1, CLUH, CNOT12,
CRAT, CTIF, CTNNA1, DAB2IP, DAG1, DAPK3, DLST, DNAJB2, DVL1, DVL3, EFEMP2, EIF4G1, EPAS1, EPB41L2, EPHX1, ERF, ESRRA, EXOC7, FAM168A, FAM168B, FLII, FURIN, GAA, GALNT2, GANAB,
GBF1, GLUD1, GNA11, GNB1, GPC1, GPR107, GRINA, H6PD, HDLBP, HTRA1, HTT, ILRUN, INF2, INPPL1, INTS1, KDM5C, KIF13A, KIF1C, LAMB2, LAMC1, LAMP1, LASP1, LDHD, LRP1, LRP5,
MAN1B1, MAOB, MAP4, MAST2, MEGF8, MFN2, MGAT4B, MINK1, MOGS, MPRIP, MRC2, MTSS2, MYH9, MYO18A, MYO1C, NACC2, NAGLU, NCOR2, NDST1, NEURL4, NFE2L1, NFIX, NIBAN2, NID1, NOMO1,
NOMO2, NOP9, NUCB1, NUMA1, OGDH, P4HB, PC, PCYT2, PHRF1, PIP5K1C, PKD1, PLEKHM2, PLOD1, PLXNB2, PLXND1, PNPLA6, PPP1R12C, PPP6R2, PRKACA, PRRC2A, PTPA, PTPN23, PXDC1, RAB11FIP5, RAB5B,
RP11-958N24.1, RRBP1, RUSF1, SASH1, SBF1, SCAF1, SDF4, SEC16B, SEC61A1, SELENON, SH3BP5L, SH3PXD2A, SKI, SLC12A4, SLC38A10, SLC39A7, SLC4A2, SMG5, SNX33, SORBS3, SORT1, SPTAN1, SPTBN1, SUPT6H, SURF4,
SYNPO, TAOK2, TBC1D9B, TEF, TFE3, TIMP2, TLN1, TMBIM1, TMEM129, TMEM184B, TMEM63B, TNS2, TNS3, TOM1L2, TPCN1, TSPAN9, UPF1, USP19, WDTC1, ZBTB47, ZC3H7B, ZCCHC24, ZDHHC5, ZHX3, ZSWIM8

Gene list: Muscle eye brain disease
